microRNA set: cysteine-type endopeptidase activity involved in apoptotic signaling pathway (GO:0097199)
Species: Homo sapiens
Database: miEAA, GO Annotations indirect mature

microRNAs (143):
hsa-let-7a-5p, hsa-let-7b-3p, hsa-let-7c-5p, hsa-let-7g-5p, hsa-miR-106b-5p, hsa-miR-1228-3p, hsa-miR-125a-5p, hsa-miR-1272, hsa-miR-128-3p, hsa-miR-130b-3p, hsa-miR-133a-3p, hsa-miR-138-5p, hsa-miR-140-3p, hsa-miR-155-5p, hsa-miR-17-5p, hsa-miR-1827, hsa-miR-193b-3p, hsa-miR-196a-5p, hsa-miR-197-3p, hsa-miR-19a-5p, hsa-miR-19b-1-5p, hsa-miR-19b-2-5p, hsa-miR-200b-3p, hsa-miR-200c-3p, hsa-miR-20a-5p,
hsa-miR-20b-5p, hsa-miR-21-5p, hsa-miR-2113, hsa-miR-221-3p, hsa-miR-224-5p, hsa-miR-2392, hsa-miR-24-3p, hsa-miR-26a-1-3p, hsa-miR-26b-5p, hsa-miR-296-5p, hsa-miR-29a-3p, hsa-miR-29b-3p, hsa-miR-29c-3p, hsa-miR-30a-5p, hsa-miR-30b-5p, hsa-miR-30c-5p, hsa-miR-30d-5p, hsa-miR-30e-5p, hsa-miR-329-5p, hsa-miR-34a-5p, hsa-miR-362-5p, hsa-miR-363-3p, hsa-miR-3665, hsa-miR-3680-3p, hsa-miR-3682-5p,
hsa-miR-374a-5p, hsa-miR-374c-5p, hsa-miR-375-3p, hsa-miR-376a-3p, hsa-miR-376b-3p, hsa-miR-377-5p, hsa-miR-382-5p, hsa-miR-3929, hsa-miR-421, hsa-miR-4284, hsa-miR-429, hsa-miR-4311, hsa-miR-4428, hsa-miR-4475, hsa-miR-4478, hsa-miR-4649-3p, hsa-miR-4656, hsa-miR-4666b, hsa-miR-4697-3p, hsa-miR-4704-3p, hsa-miR-4710, hsa-miR-4722-5p, hsa-miR-4724-5p, hsa-miR-4735-5p, hsa-miR-4766-5p,
hsa-miR-4768-3p, hsa-miR-4775, hsa-miR-4793-5p, hsa-miR-4794, hsa-miR-485-5p, hsa-miR-495-3p, hsa-miR-5000-5p, hsa-miR-500b-5p, hsa-miR-5010-3p, hsa-miR-5011-3p, hsa-miR-5192, hsa-miR-5196-3p, hsa-miR-519a-3p, hsa-miR-519b-3p, hsa-miR-519c-3p, hsa-miR-519d-3p, hsa-miR-548n, hsa-miR-562, hsa-miR-5682, hsa-miR-5688, hsa-miR-580-5p, hsa-miR-582-5p, hsa-miR-590-3p, hsa-miR-592, hsa-miR-597-5p,
hsa-miR-6076, hsa-miR-6086, hsa-miR-6124, hsa-miR-6165, hsa-miR-624-3p, hsa-miR-651-3p, hsa-miR-6511a-3p, hsa-miR-6511b-3p, hsa-miR-655-3p, hsa-miR-655-5p, hsa-miR-657, hsa-miR-664a-5p, hsa-miR-665, hsa-miR-6716-5p, hsa-miR-6735-3p, hsa-miR-6739-5p, hsa-miR-6746-5p, hsa-miR-6765-3p, hsa-miR-6771-5p, hsa-miR-6797-3p, hsa-miR-6808-5p, hsa-miR-6871-3p, hsa-miR-6884-5p, hsa-miR-6892-5p, hsa-miR-6893-5p,
hsa-miR-7-5p, hsa-miR-708-5p, hsa-miR-7160-5p, hsa-miR-744-3p, hsa-miR-767-5p, hsa-miR-7855-5p, hsa-miR-8057, hsa-miR-8077, hsa-miR-8084, hsa-miR-873-5p, hsa-miR-885-5p, hsa-miR-888-5p, hsa-miR-889-3p, hsa-miR-93-3p, hsa-miR-93-5p, hsa-miR-940, hsa-miR-96-5p, hsa-miR-98-5p
